Organism: Homo sapiens
Source: DSigDB
Evidence: text mining of abstracts

Genes named with it (1):
- JUP (junction plakoglobin): PMID 20140700, 21707791, 24666367, 24370597, 20378536, 20543133

Compound: METHIONINE SULFOXIMINE
